# Thin Epidermis MP:0001218

Organism: Mus musculus
Source: Enrichr library MGI Mammalian Phenotype Level 4 2024
Set type: genes associated with a phenotype
Resource: http://www.informatics.jax.org/

Genes (30):
- Abca12 (ATP-binding cassette, sub-family A member 12)
- Bcl11b (B cell leukemia/lymphoma 11B)
- Cd44 (CD44 antigen)
- Dgat2 (diacylglycerol O-acyltransferase 2)
- Eda (ectodysplasin-A)
- Egfr (epidermal growth factor receptor)
- Esr2 (estrogen receptor 2 (beta))
- Fermt1 (fermitin family member 1)
- Fgf10 (fibroblast growth factor 10)
- Fgfr2 (fibroblast growth factor receptor 2)
- Gab1 (growth factor receptor bound protein 2-associated protein 1)
- Igf1r (insulin-like growth factor I receptor)
- Jup (junction plakoglobin)
- Kl (klotho)
- Lgr4 (leucine-rich repeat-containing G protein-coupled receptor 4)
- Map3k11 (mitogen-activated protein kinase kinase kinase 11)
- Mapk8 (mitogen-activated protein kinase 8)
- Mir205 (microRNA 205)
- Atr (ataxia telangiectasia and Rad3 related)
- Nin (ninein)
- Nr1h2 (nuclear receptor subfamily 1, group H, member 2)
- Pdgfra (platelet derived growth factor receptor, alpha polypeptide)
- Porcn (porcupine O-acyltransferase)
- Ptges3 (prostaglandin E synthase 3)
- Pthlh (parathyroid hormone-like peptide)
- Raf1 (Raf1 proto-oncogene, serine/threonine kinase)
- Rhbdf2 (rhomboid 5 homolog 2)
- Runx2 (runt related transcription factor 2)
- Sfn (stratifin)
- Zfp750 (zinc finger protein 750)
